T cell, Lymph, Lymphoma
Homo sapiens, CellMarker 2.0

Cell Ontology: CL:0000084
Papers: Integrated Genomic Analyses of Cutaneous T Cell Lymphomas Reveal the Molecular Bases for Disease Heterogeneity. Blood 2021 (PMID 34115827)
Tissue: Lymph
Condition: Lymphoma

Marker genes (4):
- CTLA4 (cytotoxic T-lymphocyte associated protein 4): experiment (PMID 34115827)
- LAG3 (lymphocyte activating 3): experiment (PMID 34115827)
- PDCD1 (programmed cell death 1): reported as PD1; experiment (PMID 34115827)
- TIGIT (T cell immunoreceptor with Ig and ITIM domains): experiment (PMID 34115827)
